Organism: Homo sapiens
Source: Harmonizome dataset InterPro Predicted Protein Domain Annotations
Set type: protein domain
Association: protein-protein domain associations by sequence similarity to domain signatures
Measurement: association by computational motif search

Genes (12):
MT1A, MT1B, MT1E, MT1F, MT1G, MT1H, MT1HL1, MT1M, MT1X, MT2A, MT3, MT4

Set: Metallothionein domain, vertebrate
Link: https://www.ebi.ac.uk/interpro/entry/IPR023587
